# ZNF567 (zinc finger protein 567)

Organism: Homo sapiens
Source: ChEA3 tissue library, ovary
Content: genes co-expressed with the factor in samples of this tissue

Co-expressed genes (300):
RP11-16L9.1 XXBAC-B562F10.12 FADS6 DAW1 SIM1 FSCN1P1 PRMT1P1 AC254944.1 MDFI MAGI3 ACYP2 SLC6A9 RC3H2 ACER1 SLC60A2 CHCHD2P6 MAMSTR NMNAT3 RP11-12M9.4 RP11-465N4.2 TMEM185A ADAM1B FCHO1 RAB25 ZNF777
JMJD7 PDE2A LRRIQ3 RP11-349N19.2 WDR59 PPFIA3 IL11RA KCNAB2 MYH7B DISP3 TRIM60 RAB26 SYT8 MYCN LTBP1 ECE2 GNPTAB ATG9B COG8 CAMLG EVL ABHD17AP1 EGLN2 RP11-276H19.4 GRK3
FZD7 SLC2A8 USP19 DDX51 SIRPB2 ZNF672 ID2 PAX3 ADCK2 NLRP11 CACNA1G FAM27D1 MCRIP1 IGDCC3 FBXO41 MYBPC3 SLIRP-OT1 RAVER1 ANKS1B RASL11B TMEM218 KCNH4 LL22NC03-23C6.15 RP11-279O22.1 RP11-384D10.1
LL22NC03-84E4.13 CTD-2616J11.15 HIPK2 RP11-2L13.1 RP11-790I12.3 KRTAP19-10P RP11-174C7.1 RP11-700E23.3 MTCO2P3 TRMT112P5 SNRPGP6 AP000567.27 LL22NC03-84E4.8 DBR1 RP13-77O11.12 RP11-432M8.20 SOCS5P1 RP13-359K18.1 RP4-657M3.2 RNF138P2 COX6B1P7 OR4R1P RP5-945F2.1 RP11-56O18.1 CTD-2026D23.1
RPS29P26 RP11-107P7.2 OR10AK1P RP11-265D19.8 RPL7AP13 RP11-726G23.3 RP11-38O14.6 RP11-73B8.3 RPS27P18 RP11-61K20.1 RP11-521D12.4 IGLV3-15 IGKV3OR2-5 RP11-463J7.1 RP11-569H17.1 RP3-388N15.2 RP11-89M20.1 RP11-960H2.1 RP4-655L22.5 RP11-782E2.2 IGLVIV-66-1 RPS28P1 RP1-90J20.10 RP11-20I6.1 RP11-370P15.1
RP11-89K18.1 RP11-529A4.5 IGHV3-50 TRAV15 RP11-23A22.1 RP4-668E10.3 RP11-745K9.2 RP11-341G2.3 MTND4LP26 BTG3P1 RP11-463M14.1 PGBD4P4 AC097463.2 UBE2V1P10 AC005626.3 RP11-179G8.1 AC011233.2 RP11-121C1.1 RP11-321E2.11 RP11-598G2.1 HLA-DQB3 RP1-60G11.1 KRTAP19-9P RP11-359P14.3 RPS27AP14
RPS29P25 RP11-138C24.2 MTND4LP25 CTD-2027G2.1 RP11-168J5.2 AC103563.6 RP11-790I12.4 OR5BM1P MTATP6P30 RP4-562D20.2 RP11-285A15.1 OR4U1P MTND3P24 CTD-2060F24.1 SNRPFP3 RP11-359P18.5 CU104787.1 RP3-354N19.1 IGLVVII-41-1 AP001506.1 CTD-3073N11.7 TSEN15P3 IGHVIII-25-1 RFPL4AP7 RP11-432M8.10
RP11-726G23.8 PRELID3BP2 RP11-93K22.7 RP11-281H11.2 AC135999.2 RP11-448N11.3 RP11-80F22.16 GS1-388B5.6 RP13-324D24.1 RP3-380C13.2 RP11-350G8.4 AP1B1P2 RP11-453D21.1 RP11-118M12.1 AC004866.1 RP5-905H7.4 NDUFA5P7 RP5-1051D14.2 RP11-683L23.6 RP11-75A5.1 RP11-5K16.3 RP11-541G7.4 AP000362.1 RP11-567B20.1 RP11-358N4.5
AC114755.2 RP11-651H2.1 RP13-34L8.8 RP11-438F14.10 PYY3 FTLP19 IGHV8-51-1 RPL36P1 AF196972.10 IGKV2-19 RP11-492L8.1 AC139712.1 IGHVII-1-1 H2ACP1 KRTAP8-2P RAC1P8 RP11-169E6.3 RP11-163I18.2 PPIAP17 RP11-812E19.13 RP11-468N14.3 RPP40P1 RP11-63N3.2 RP11-443C10.3 TAAR7P
AC107399.1 RP11-822P1.1 RP11-536C10.15 RP11-449J3.3 GXYLT1P1 RP11-654C22.1 RP5-1193P9.2 RP11-29A2.1 RP11-14J7.1 RP13-34L8.7 AC087499.8 KRTAP8-3P RP11-774G5.1 XXYAC-YR12DB5.1 IGHVII-49-1 RP11-284L19.1 RPL34P29 IGHVIII-26-1 CTD-3216D2.4 VENTXP2 AC007115.3 RPL35AP12 RP11-286H14.1 LL22NC03-84E4.11 CTD-2151L9.2
RP5-1014O16.1 AC005176.3 AC027124.3 RP11-598F17.2 RP11-488I4.2 CTD-3073N11.5 RP11-790L1.3 RP11-408E5.8 RP3-437C15.2 CTD-2537L20.1 RP11-147B8.2 RP13-24G8.2 CST12P AC137675.1 IGHVIII-67-4 AC005176.1 RP11-475F14.1 RP11-576N17.6 RP11-429G17.2 CTA-125H2.3 RP11-380N8.6 SS18L2P2 IGLVI-42 RP11-609L23.3 RP11-144A16.4
RP13-577H12.3 RP11-129I12.3 TIMM9P3 RP11-148O7.2 RP11-221H10.1 RP11-483E23.10 RP11-175M2.1 RP11-27G13.5 RP11-368E13.1 KRT19P6 AC053503.2 AC005794.1 RP11-248E9.4 RP11-593P24.4 RP11-483E23.7 LCE3B RP5-1014O16.9 IGKV2D-19 RP5-1014O16.10 RP11-524L6.3 MED28P6 AC078974.2 RP11-665E10.3 RP11-626K17.2 RP11-390C19.1
